Organism: Homo sapiens
Source: Human Phenotype Ontology gene annotations

Genes with this phenotype in their diseases (10):
- ADNP (activity dependent neuroprotector homeobox): ADNP-related multiple congenital anomalies - intellectual disability - autism spectrum disorder (OMIM:615873, 1/10)
- CDH1 (cadherin 1): blepharocheilodontic syndrome 1 (OMIM:119580, 8/8); Blepharo-cheilo-odontic syndrome (ORPHA:1997, very frequent)
- CTNND1 (catenin delta 1): blepharocheilodontic syndrome 2 (OMIM:617681, 3/3); Blepharo-cheilo-odontic syndrome (ORPHA:1997, very frequent)
- DHODH (dihydroorotate dehydrogenase (quinone)): Postaxial acrofacial dysostosis (ORPHA:246, very frequent)
- DLX4 (distal-less homeobox 4): orofacial cleft 15 (OMIM:616788, 2/2)
- EFEMP1 (EGF-like fibulin extracellular matrix protein 1): cutis laxa, autosomal recessive, type 1d (OMIM:620780, 3/3)
- MEGF8 (multiple EGF like domains 8): MEGF8-related Carpenter syndrome (OMIM:614976, 1/5)
- RNF2 (ring finger protein 2): Luo-Schoch-Yamamoto syndrome (OMIM:619460, 1/2)
- RNU4-2 (RNA, U4 small nuclear 2): neurodevelopmental disorder with hypotonia, brain anomalies, distinctive facies, and absent language (OMIM:620851, 8/50)
- RNU5B-1 (RNA, U5B small nuclear 1): neurodevelopmental disorder with seizures and joint laxity (OMIM:621302, 1/1)

Phenotype: Ectropion of lower eyelids
Identifier: HP:0007651
Synonyms: Lower eyelid turned out
Parent terms: is a Ectropion
